cAMP-dependent protein kinase A type I (PRKAR1A)
Therapeutic Target Database, literature-reported target

Gene: PRKAR1A
Synonyms: cAMP-dependent protein kinase type I-alpha regulatory subunit; Tissue-specific extinguisher 1; TSE1; PRKAR1; PKR1
Class: Kinase
Function: Regulatory subunit of the cAMP-dependent protein kinases involved in cAMP signaling in cells.

Drugs by highest clinical status
Investigative: Sp-Adenosine-3',5'-Cyclic-Monophosphorothioate (inhibitor); 5-(2-methylpiperazin-1-ylsulfonyl)isoquinoline (inhibitor); AdcAhxArg4NH(CH2)6NH2 (inhibitor); AdcAhxArg4Lys-PEGOMe (inhibitor); AdoC(GABA)Arg6 (inhibitor); AdcAhxArg4Lys(biotin)-PEG-OMe (inhibitor); AdoC(Aun)Arg6 (inhibitor); Cyclic Guanosine Monophosphate (inhibitor); AdoCGlyArg6 (inhibitor); AdoC(Aoc)Arg6 (inhibitor); AdcAhxArg6 (inhibitor); AdoC(betaAsp)2AlaArg6 (inhibitor); AdoC(Ahx)Arg6 (inhibitor); AdoC(beta-Ala)2AlaArg6 (inhibitor); AdoC(beta-Ala)Arg6 (inhibitor); AdoC(Dpr)2AlaArg6 (inhibitor); [3H]cAMP (inhibitor); RO-316233 (inhibitor)
